# sensory perception of sweet taste (GO:0050916)

Organism: Drosophila melanogaster
Source: FlyEnrichr library GO Biological Process 2018
Set type: genes annotated to a Gene Ontology biological process

Genes (14):
- Gr61a (Gustatory receptor 61a)
- Mvl (Malvolio)
- Gr43a (Gustatory receptor 43a)
- Galphao (G protein alpha subunit o)
- Gr64d (Gustatory receptor 64d)
- Gr64b (Gustatory receptor 64b)
- Gr64e (Gustatory receptor 64e)
- Gr59c (Gustatory receptor 59c)
- Ac78C (Adenylyl cyclase 78C)
- Gr64a (Gustatory receptor 64a)
- Gr64c (Gustatory receptor 64c)
- Gr64f (Gustatory receptor 64f)
- Gr5a (Gustatory receptor 5a)
- Galphas (G protein alpha subunit s)
